Gene list: PMC10330983-ab-22-0432-Supplementary-Table-9.pdf-18-GK5 TFDP2 TFDP2
Species: Homo sapiens
Database: Enrichr library Rummagene transcription factors
Study: PMC10330983
Set type: gene sets mined from supplementary tables of open-access papers
Resource: https://rummagene.com/

Genes (14):
- GRIA4 (glutamate ionotropic receptor AMPA type subunit 4)
- GPC6 (glypican 6)
- GRM7 (glutamate metabotropic receptor 7)
- GRIA3 (glutamate ionotropic receptor AMPA type subunit 3)
- GPHN (gephyrin)
- GSG1L (GSG1 like)
- GPR61 (G protein-coupled receptor 61)
- GPM6B (glycoprotein M6B)
- GRAMD2B (GRAM domain containing 2B)
- GPRIN3 (GPRIN family member 3)
- GLI3 (GLI family zinc finger 3)
- GLP2R (glucagon like peptide 2 receptor)
- GSTK1 (glutathione S-transferase kappa 1)
- GRIK4 (glutamate ionotropic receptor kainate type subunit 4)
